# positive regulation of L-proline import across plasma membrane (GO:1905737)

Organism: Homo sapiens
Source: miEAA, GO Annotations indirect mature

microRNAs (1):
- hsa-miR-26b-5p
